Organism: Homo sapiens
Source: miEAA, miRWalk GO mature

microRNAs (7):
hsa-miR-7-5p, hsa-miR-335-5p, hsa-miR-18a-5p, hsa-miR-375-3p, hsa-miR-186-5p, hsa-miR-148b-3p, hsa-miR-193b-3p

microRNA set: GO0006688 glycosphingolipid biosynthetic process
